Disease: congenital isolated adrenocorticotropic hormone deficiency
Species: Homo sapiens
Database: GenCC gene-disease validity submissions
Identifier: MONDO:0008720

Genes (1):
- TBX19 (T-box transcription factor 19): definitive (autosomal recessive, Ambry Genetics); strong (autosomal recessive, Labcorp Genetics (formerly Invitae)) PMID:11290323 PMID:15613420; supportive (autosomal recessive, Orphanet) PMID:15476446 PMID:15613420; strong (autosomal recessive, PanelApp Australia) PMID:15613420
